sulfate assimilation
Macaca mulatta, Gene Ontology annotations

The pathways by which inorganic sulfate is processed and incorporated into sulfated compounds.

Identifier: GO:0000103
Synonyms: sulphate assimilation
Parent terms: is a sulfur compound metabolic process
Aspect: biological process
Evidence codes: IBA biological aspect of ancestor; IEA electronic annotation

Genes annotated directly (2):
- PAPSS1 (3'-phosphoadenosine 5'-phosphosulfate synthase 1): involved in, IEA; IBA
- PAPSS2 (3'-phosphoadenosine 5'-phosphosulfate synthase 2): involved in, IEA; IBA
